GO term: positive regulation of dopaminergic neuron differentiation
Species: Homo sapiens
Database: Gene Ontology annotations
Description: Any process that activates or increases the frequency, rate or extent of dopaminergic neuron differentiation.
Identifier: GO:1904340
Synonyms: up regulation of dopaminergic neuron differentiation; up-regulation of dopaminergic neuron differentiation; upregulation of dopaminergic neuron differentiation
Parent terms: is a positive regulation of neuron differentiation; is a regulation of dopaminergic neuron differentiation
Regulates: positively regulates dopaminergic neuron differentiation
Child terms with annotated genes: positive regulation of midbrain dopaminergic neuron differentiation (1)
Aspect: biological process
Evidence codes: TAS traceable author statement

Genes annotated directly (1):
- FGF20 (fibroblast growth factor 20): involved in, TAS PMID:18982104

Further genes annotated to more specific terms (1):
- DKK1 (dickkopf Wnt signaling pathway inhibitor 1)
